Organism: Mus musculus
Source: Mouse Genome Informatics, Mammalian Phenotype annotations of single-gene genotypes

Genes whose perturbation gives this phenotype (34):
- Satb2 (special AT-rich sequence binding protein 2): Satb2<tm1Rug>/Satb2<tm1Rug> PMID:16751105
- Lrp6 (low density lipoprotein receptor-related protein 6): Lrp6<tm1.2Cjz>/Lrp6<tm1.2Cjz> PMID:19653321
- Csgalnact1 (chondroitin sulfate N-acetylgalactosaminyltransferase 1): Csgalnact1<tm1.1Migar>/Csgalnact1<tm1.1Migar> PMID:30459452
- Mks1 (MKS transition zone complex subunit 1): Mks1<hlb614>/Mks1<hlb614> PMID:21045211; Mks1<tm1a(EUCOMM)Wtsi>/Mks1<tm1a(EUCOMM)Wtsi> PMID:23454480
- Rpgrip1l (Rpgrip1-like): Rpgrip1l<tm1Urt>/Rpgrip1l<tm1Urt> PMID:17558409; Rpgrip1l<tm1a(EUCOMM)Wtsi>/Rpgrip1l<tm1a(EUCOMM)Wtsi>
- Cplane1 (ciliogenesis and planar polarity effector 1): Cplane1<b2b012Clo>/Cplane1<b2b012Clo> PMID:25877302
- Tmem107 (transmembrane protein 107): Tmem107<tm1Lex>/Tmem107<tm1Lex> PMID:28954202
- Myh10 (myosin, heavy polypeptide 10, non-muscle): Myh10<b2b2437Clo>/Myh10<b2b2437Clo>
- Wnt9b (WNT family member 9B): Wnt9b<clf1>/Wnt9b<clf1> PMID:11353389; Wnt9b<tm1.1Amc>/Wnt9b<tm1.1Amc> PMID:16054034
- clf2: clf2/clf2 PMID:11353389
- b2b3077.2Clo: b2b3077.2Clo/b2b3077.2Clo
- b2b1854Clo: b2b1854Clo/b2b1854Clo
- Arl6 (ADP-ribosylation factor-like 6): Arl6<tm2Vcs>/Arl6<tm2Vcs> PMID:27170093
- Rpl38 (ribosomal protein L38): Rpl38<Tss>/Rpl38<+> PMID:10889952
- Esrp1 (epithelial splicing regulatory protein 1): Esrp1<tm1.2Rpc>/Esrp1<tm1.2Rpc> PMID:32253237
- Rad23b (RAD23 homolog B, nucleotide excision repair protein): Rad23b<tm1Gvh>/Rad23b<tm1Gvh> PMID:11809813
- Ednrb (endothelin receptor type B): Ednrb<s-36Pub>/Ednrb<s-36Pub> PMID:17693063
- Ermp1 (endoplasmic reticulum metallopeptidase 1): Ermp1<b2b2633Clo>/Ermp1<b2b2633Clo>
- Pgap2 (post-GPI attachment to proteins 2): Pgap2<clpex>/Pgap2<clpex> PMID:21515572
- b2b2739Clo: b2b2739Clo/b2b2739Clo
- Kif7 (kinesin family member 7): Kif7<b2b2254Clo>/Kif7<b2b2254Clo>
- Sox11 (SRY (sex determining region Y)-box 11): Sox11<tm1Weg>/Sox11<tm1Weg> PMID:15254231; Sox11<tm1.2Vlf>/Sox11<tm1.2Vlf> PMID:20596238
- b2b827Clo: b2b827Clo/b2b827Clo
- b2b2140Clo: b2b2140Clo/b2b2140Clo
- Rspo2 (R-spondin 2): Rspo2<tm1Suda>/Rspo2<tm1Suda> PMID:19233133
- b2b2362Clo: b2b2362Clo/b2b2362Clo
- Wnt5a (WNT family member 5A): Wnt5a<b2b3077.1Clo>/Wnt5a<b2b3077.1Clo>
- Gldc (glycine decarboxylase): Gldc<b2b2679Clo>/Gldc<b2b2679Clo>
- Tbc1d32 (TBC1 domain family, member 32): Tbc1d32<b2b2284Clo>/Tbc1d32<b2b2284Clo>; Tbc1d32<b2b2596Clo>/Tbc1d32<b2b2596Clo>
- Zeb1 (zinc finger E-box binding homeobox 1): Zeb1<Tw>/Zeb1<Tw> PMID:13539273; Zeb1<Tw>/Zeb1<Tw> PMID:10669096
- lgl (legless): lgl/lgl PMID:3406741
- b2b3077Clo: b2b3077Clo/b2b3077Clo
- b2b2362.2Clo: b2b2362.2Clo/b2b2362.2Clo
- Cplane2 (ciliogenesis and planar polarity effector 2): Cplane2<b2b2827Clo>/Cplane2<b2b2827Clo>

Further genes annotated to more specific terms (7):
Dzip1l, Gli3, Wdr19, Ndst1, Tbx10, Alx1, Br

Phenotype: cleft upper lip
defect in the upper lip where the maxillary prominence fails to merge with the merged medial nasal prominences
Identifier: MP:0005170
Synonyms: cheiloschisis; harelip
Parent terms: is a abnormal lip shape; is a abnormal upper lip morphology; is a oral cleft
Child terms with annotated genes: midline cleft upper lip (3); non-midline cleft upper lip (8)
